Signature: Sarcoma_Leonard03_7genes
Species: Homo sapiens
Database: GeneSigDB
Description: Table 2 Genes among the 99th most highly expressed on average in all patient samples showed a distinct bone-like profile These genes were consistently high in all patients. *Excepting Ezrin that lay just below the 99th percentile of expression.
Tissue: Sarcoma
Study organism: Human
Platform: Custom cDNA Array
Source paper: PMID 14676807, Table21

Genes (7):
ANXA6, CALD1, COL1A2, DDT, EZR, MGP, PFN1
